Set: MP_ABNORMAL_PRURITUS
Species: Mus musculus
Database: MSigDB 2026.2.Mm, Mammalian Phenotype Ontology
Description: anomaly in the normal absence or presence of an uncomfortable sensation resulting from irritation of the skin or mucous membranes that evokes the desire or reflex to rub or scratch
Exact source: MP:0010071

Members (13):
- Col17a1 (collagen, type XVII, alpha 1)
- Col6a5 (collagen, type VI, alpha 5)
- Entpd3 (ectonucleoside triphosphate diphosphohydrolase 3)
- Il31 (interleukin 31)
- Kcnt1 (potassium channel, subfamily T, member 1)
- Mrgprx1 (MAS-related GPR, member X1)
- Naaa (N-acylethanolamine acid amidase)
- Scn11a (sodium channel, voltage-gated, type XI, alpha)
- Sharpin (SHANK-associated RH domain interacting protein)
- Tac2 (tachykinin 2)
- Traf3ip2 (TRAF3 interacting protein 2)
- Trpv1 (transient receptor potential cation channel, subfamily V, member 1)
- Tuft1 (tuftelin 1)
